Organism: Homo sapiens
Source: Human Phenotype Ontology gene annotations

Genes with this phenotype in their diseases (2):
- COL1A1 (collagen type I alpha 1 chain): osteogenesis imperfecta type 4 (OMIM:166220)
- COL1A2 (collagen type I alpha 2 chain): osteogenesis imperfecta type 4 (OMIM:166220)

Phenotype: Femoral bowing present at birth, straightening with time
Congenital onset bending or abnormal curvature of the femur that normalizes with age.
Identifier: HP:0005005
Synonyms: Bowing of thighbone at birth, straightening with time
Parent terms: is a Femoral bowing
